Organism: Homo sapiens
Source: miEAA, SM2miR mature

microRNAs (2):
- hsa-miR-27b-3p
- hsa-miR-124-3p

microRNA set: Fluoxetine
